Relations of Homo sapiens NLRP3 in MSigDB transcription factor motif sets, through Pathway Commons

NLRP3 has its expression controlled by CEBPB; ETV4; RUNX1.